Organism: Macaca mulatta
Source: Gene Ontology annotations
Aspect: cellular component
Evidence codes: IEA electronic annotation

Genes annotated directly (2):
- RSPH1: part of, IEA
- RSPH9: part of, IEA

GO term: radial spoke head 1
The portion of the radial spoke 1 that is orthogonal to the elongated stalk and which projects towards the central pair of microtubules within the ciliary axoneme.
Identifier: GO:0120336
Synonyms: radial spokehead 1
Parent terms: is a radial spoke head; part of radial spoke 1
